# negative regulation of glutamate receptor signaling pathway

Organism: Mus musculus
Source: Gene Ontology annotations
Aspect: biological process
Evidence codes: IMP mutant phenotype; ISO sequence orthology

Any process that stops, prevents or reduces the frequency, rate or extent of glutamate receptor signaling pathway.

Genes annotated directly (2):
- Cx3cl1 (C-X3-C motif chemokine ligand 1): involved in, ISO
- Ephb2 (Eph receptor B2): involved in, IMP (causally upstream of negative regulation of long-term synaptic potentiation; occurs in dentate gyrus granule cell) PMID:21113149

Identifier: GO:1900450
Synonyms: down regulation of glutamate receptor signaling pathway; down regulation of glutamate signaling pathway; down regulation of glutamate signalling pathway; down-regulation of glutamate receptor signaling pathway; down-regulation of glutamate signaling pathway; down-regulation of glutamate signalling pathway
Parent terms: is a negative regulation of signal transduction; is a regulation of glutamate receptor signaling pathway
Regulates: negatively regulates glutamate receptor signaling pathway
